Organism: Gallus gallus
Source: Gene Ontology annotations
Aspect: biological process
Evidence codes: IEA electronic annotation

Genes annotated directly (2):
- ATM (ATM serine/threonine kinase): involved in, IEA
- STOX1 (storkhead box 1): involved in, IEA

GO term: cellular response to nitrosative stress
Any process that results in a change in state or activity of a cell (in terms of movement, secretion, enzyme production, gene expression, etc.) as a result of a nitrosative stress stimulus. Nitrosative stress is a state often resulting from exposure to high levels of nitric oxide (NO) or the highly reactive oxidant peroxynitrite, which is produced following interaction of NO with superoxide anions.
Identifier: GO:0071500
Parent terms: is a response to nitrosative stress; is a cellular response to chemical stress
